3-(3-hydroxy)phenylpropionate catabolic process
Escherichia coli K-12, Gene Ontology annotations

The chemical reactions and pathways resulting in the breakdown of 3-(3-hydroxy)phenylpropionate, a hydroxylated derivative of phenylpropionate.

Identifier: GO:0019622
Synonyms: 3-(3-hydroxy)phenylpropionate breakdown; 3-(3-hydroxy)phenylpropionate catabolism; 3-(3-hydroxy)phenylpropionate degradation
Parent terms: is a alcohol catabolic process; is a monocarboxylic acid catabolic process
Aspect: biological process
Evidence codes: IBA biological aspect of ancestor; IEA electronic annotation; IMP mutant phenotype

Genes annotated directly (3):
- mhpC (2-hydroxy-6-ketonona-2,4-dienedioate hydrolase): acts upstream of or within, IMP PMID:3531186
- mhpA (3-(3-hydroxyphenyl)propanoate hydroxylase): acts upstream of or within, IMP PMID:31811039; IMP PMID:3531186 | involved in, IEA; IBA
- mhpB (3-carboxyethylcatechol 2,3-dioxygenase): acts upstream of or within, IMP PMID:3531186
